# MP_ABNORMAL_SPERM_NUCLEUS_MORPHOLOGY

Organism: Mus musculus
Source: MSigDB 2026.2.Mm, Mammalian Phenotype Ontology

any structural anomaly of the sperm head nucleus, including an abnormal nuclear shape or defects in the compaction of nuclear chromatin

Members (59):
- Acrbp (proacrosin binding protein)
- Actl7b (actin-like 7b)
- Agfg1 (ArfGAP with FG repeats 1)
- Ankrd31 (ankyrin repeat domain 31)
- AU040320 (expressed sequence AU040320)
- Aurkc (aurora kinase C)
- Bmi1 (Bmi1 proto-oncogene, polycomb ring finger)
- Ccdc136 (coiled-coil domain containing 136)
- Ccdc157 (coiled-coil domain containing 157)
- Ccdc38 (coiled-coil domain containing 38)
- Ccdc42 (coiled-coil domain containing 42)
- Ccdc87 (coiled-coil domain containing 87)
- Ccer1 (coiled-coil glutamate-rich protein 1)
- Cdc14a (CDC14 cell division cycle 14A)
- Cep131 (centrosomal protein 131)
- Cep72 (centrosomal protein 72)
- Cetn1 (centrin 1)
- Csnk2a2 (casein kinase 2, alpha prime polypeptide)
- Dcaf17 (DDB1 and CUL4 associated factor 17)
- Dlec1 (deleted in lung and esophageal cancer 1)
- Fbxo24 (F-box protein 24)
- Fhl5 (four and a half LIM domains 5)
- Fshr (follicle stimulating hormone receptor)
- Galnt3 (polypeptide N-acetylgalactosaminyltransferase 3)
- Gmcl1 (germ cell-less, spermatogenesis associated 1)
- Golga2 (golgin A2)
- Gopc (golgi associated PDZ and coiled-coil motif containing)
- Gpx5 (glutathione peroxidase 5)
- H1f7 (H1.7 linker histone)
- Henmt1 (HEN1 methyltransferase homolog 1 (Arabidopsis))
- Hipk4 (homeodomain interacting protein kinase 4)
- Hook1 (hook microtubule tethering protein 1)
- Ica1l (islet cell autoantigen 1-like)
- Iqcg (IQ motif containing G)
- Kmt2e (lysine (K)-specific methyltransferase 2E)
- Lztfl1 (leucine zipper transcription factor-like 1)
- Nectin2 (nectin cell adhesion molecule 2)
- Parp11 (poly (ADP-ribose) polymerase family, member 11)
- Pdcl2 (phosducin-like 2)
- Pfn3 (profilin 3)
- Pfn4 (profilin family, member 4)
- Pick1 (protein interacting with C kinase 1)
- Prm2 (protamine 2)
- Rimbp3 (RIMS binding protein 3)
- Sec23ip (Sec23 interacting protein)
- Septin12 (septin 12)
- Slc9a8 (solute carrier family 9 (sodium/hydrogen exchanger), member 8)
- Spag17 (sperm associated antigen 17)
- Spag4 (sperm associated antigen 4)
- Spast (spastin)
- Spata46 (spermatogenesis associated 46)
- Spem2 (SPEM family member 2)
- Spmap2 (sperm microtubule associated protein 2)
- Styxl1 (serine/threonine/tyrosine interacting-like 1)
- Tent5c (terminal nucleotidyltransferase 5C)
- Tnp1 (transition protein 1)
- Tnp2 (transition protein 2)
- Vps13b (vacuolar protein sorting 13B)
- Zpbp (zona pellucida binding protein)

Exact source: MP:0009232
